# PMC10512581__F1

Organism: Homo sapiens
Source: Harmonizome dataset PFOCR Pathway Figure Associations 2024
Set type: pathway
Association: protein-pathway associations extracted from figures in published literature
Measurement: association by literature curation

Hippo signaling pathway and therapeutic targets (Pathway Figure Optical Character Recognition, )

Genes (7):
ACTR2, CDK6, LATS1, LATS2, LMNB1, MST1, SERPINE1

Study: PMC10512581
Link: https://pfocr.wikipathways.org/figures/PMC10512581__F1.html
